Gene set: MP_DECREASED_TYPE_II_PNEUMOCYTE_NUMBER
Species: Mus musculus
Database: MSigDB 2026.2.Mm, Mammalian Phenotype Ontology
Description: reduced number of the granular and roughly cuboidal cells typically found at the alveolar-septal junction that modulate the fluid surrounding the alveolar epithelium by secreting and recycling surfactants, and also contribute to tissue repair and can differentiate after injury into a type I pneumocyte; type II cells cover a much smaller surface area than type I cells (less than 5 percent), but are much more numerous and contain lamellar bodies on the apical surface where surfactant is stored
Exact source: MP:0010811

Members (7):
Emb, Epas1, Lyz2, Nkx2-1, Ptges3, Tcf21, Tgfb3
